GO term: mitotic G2/M transition checkpoint
Species: Xenopus laevis
Database: Gene Ontology annotations
Description: A cell cycle checkpoint that detects and negatively regulates progression from G2 to M phase as part of a mitotic cell cycle.
Identifier: GO:0044818
Parent terms: is a mitotic cell cycle checkpoint signaling; is a negative regulation of G2/M transition of mitotic cell cycle
Child terms with annotated genes: mitotic G2 DNA damage checkpoint signaling (15); mitotic DNA replication checkpoint signaling (5)
Aspect: biological process
Evidence codes: ISS sequence or structural similarity

Genes annotated directly (3):
- nabp2.L (nucleic acid binding protein 2 L homeolog): acts upstream of or within, ISS
- nabp2.S (nucleic acid binding protein 2 S homeolog): acts upstream of or within, ISS
- chfr.L (checkpoint with forkhead and ring finger domains, E3 ubiquitin protein ligase L homeolog): acts upstream of or within, ISS

Further genes annotated to more specific terms (19):
abraxas1.S, babam1.L, babam2.L, brcc3.L, chek1.S, clspn.S, donson.L, dtl.L, dtl.S, nbn.L, plk1.S, prmt5.S, taok1.L, taok1.S, taok2.L, taok3.L, ticrr.L, ticrr.S, wee2.L
